negative regulation of fatty acid transport
Caenorhabditis elegans, Gene Ontology annotations

Any process that stops, prevents, or reduces the frequency, rate or extent of fatty acid transport.

Identifier: GO:2000192
Parent terms: is a negative regulation of lipid transport; is a negative regulation of organic acid transport; is a regulation of fatty acid transport
Regulates: negatively regulates fatty acid transport
Aspect: biological process
Evidence codes: IMP mutant phenotype

Genes annotated directly (3):
- F54C9.7 (uncharacterized protein): involved in, IMP PMID:21980510
- ltah-1.2 (Peptidase M1 leukotriene A4 hydrolase/aminopeptidase C-terminal domain-containing protein): involved in, IMP PMID:21980510
- pept-1 (Peptide transporter family 1): involved in, IMP PMID:21980510
